Initial triggering of complement
Rattus norvegicus, Reactome, Enrichment Map gene sets

Identifier: R-RNO-166663.1
Note: members projected from human orthologs

Genes (108):
- ENSRNOG00000066814
- ENSRNOG00000070812
- ENSRNOG00000066010
- ENSRNOG00000068055
- ENSRNOG00000065406
- ENSRNOG00000066072
- ENSRNOG00000069828
- ENSRNOG00000065670
- ENSRNOG00000065564
- Igkv2-112l1 (immunoglobulin kappa variable 2-112 like 1)
- ENSRNOG00000063791
- ENSRNOG00000067025
- Fcnb (ficolin B)
- ENSRNOG00000067603
- ENSRNOG00000066971
- Mbl2 (mannose binding lectin 2)
- ENSRNOG00000064481
- C1r (complement C1r)
- ENSRNOG00000070091
- ENSRNOG00000067516
- ENSRNOG00000071049
- ENSRNOG00000068847
- ENSRNOG00000062682
- ENSRNOG00000069766
- AABR07034730.2
- C2 (complement C2)
- ENSRNOG00000063340
- ENSRNOG00000065181
- ENSRNOG00000063550
- ENSRNOG00000069940
- ENSRNOG00000067643
- ENSRNOG00000066812
- ENSRNOG00000063422
- C1qb (complement C1q B chain)
- ENSRNOG00000066406
- ENSRNOG00000064061
- ENSRNOG00000070244
- Masp1 (MBL associated serine protease 1)
- ENSRNOG00000062324
- ENSRNOG00000062915
- Igll1 (immunoglobulin lambda-like polypeptide 1)
- ENSRNOG00000069901
- ENSRNOG00000065675
- ENSRNOG00000070192
- ENSRNOG00000063329
- ENSRNOG00000062762
- ENSRNOG00000066926
- ENSRNOG00000069491
- ENSRNOG00000062853
- ENSRNOG00000063341
- ENSRNOG00000068499
- ENSRNOG00000064085
- ENSRNOG00000065629
- AABR07065813.1
- ENSRNOG00000064582
- ENSRNOG00000067010
- ENSRNOG00000065160
- Igkv8-30l1 (immunoglobulin kappa chain variable 8-30 like 1)
- Igkvl-ps6 (immunoglobulin kappa variable like, pseudogene 6)
- C1s (complement C1s)
- ENSRNOG00000070247
- ENSRNOG00000066785
- Masp2 (MBL associated serine protease 2)
- C1qa (complement C1q A chain)
- ENSRNOG00000064041
- Iglc1 (immunoglobulin lambda constant 1)
- ENSRNOG00000069193
- ENSRNOG00000067679
- ENSRNOG00000065237
- ENSRNOG00000063148
- ENSRNOG00000068059
- Colec10 (collectin subfamily member 10)
- ENSRNOG00000069427
- AABR07065782.1
- ENSRNOG00000065690
- AABR07065808.1
- ENSRNOG00000067883
- Igkvl10 (immunoglobulin kappa variable like 10)
- Igkvl12 (immunoglobulin kappa variable like 12)
- ENSRNOG00000062976
- ENSRNOG00000063707
- AABR07060971.1
- ENSRNOG00000068381
- ENSRNOG00000070832
- ENSRNOG00000071091
- ENSRNOG00000066203
- Fcna (ficolin A)
- AABR07061001.1
- ENSRNOG00000063572
- ENSRNOG00000066380
- ENSRNOG00000067273
- Crp (C-reactive protein)
- ENSRNOG00000066904
- ENSRNOG00000065855
- ENSRNOG00000070933
- ENSRNOG00000070816
- C4a (complement C4A (Rodgers blood group))
- Ighl4 (immunoglobulin heavy chain like 4)
- ENSRNOG00000064245
- C4b (complement C4B)
- ENSRNOG00000070810
- ENSRNOG00000066431
- AABR07065812.2
- C1qc (complement C1q C chain)
- C3 (complement C3)
- Igkvl13 (immunoglobulin kappa variable like 13)
- ENSRNOG00000067233
- ENSRNOG00000066922
